Organism: Homo sapiens
Source: Enrichr library Rummagene signatures
Set type: gene sets mined from supplementary tables of open-access papers
Resource: https://rummagene.com/

Labelled up (19):
PTPRM, CELSR2, SIRPA, GLI3, MYO18A, GDF5, BMP6, PRKG1, ALOX15B, RRAGD, NCK2, ZFP36L2, MACROH2A1, CD24, SASH1, APLN, UGCG, PIEZO1, GDNF

Gene list: PMC9538974-JCB 202111137 TableS3.xlsx-AD16 EX527 Up Genes GO BP-Unnamed 68
Study: PMC9538974
